microRNA set: DNM2
Species: Homo sapiens
Database: miEAA, NPInter mature

microRNAs (23):
- hsa-miR-1225-3p
- hsa-miR-1247-5p
- hsa-miR-138-2-3p
- hsa-miR-139-3p
- hsa-miR-147a
- hsa-miR-1976
- hsa-miR-20b-3p
- hsa-miR-2116-3p
- hsa-miR-22-3p
- hsa-miR-27b-3p
- hsa-miR-323b-3p
- hsa-miR-370-3p
- hsa-miR-412-3p
- hsa-miR-4273
- hsa-miR-490-3p
- hsa-miR-515-3p
- hsa-miR-519e-3p
- hsa-miR-615-3p
- hsa-miR-6893-3p
- hsa-miR-7-2-3p
- hsa-miR-760
- hsa-miR-876-3p
- hsa-miR-939-5p
